# vacuolar transport

Organism: Aspergillus nidulans FGSC A4
Source: Gene Ontology annotations
Aspect: biological process
Evidence codes: IBA biological aspect of ancestor; IEA electronic annotation

The directed movement of substances into, out of or within a vacuole.

Genes annotated directly (1):
- ANIA_03168 (H(+)-transporting V0 sector ATPase subunit d): involved in, IBA; IEA

Genes annotated directly: involved in, IBA (6):
- ANIA_05463 (uncharacterized protein)
- ANIA_04095 (putative vacuolar sorting receptor (Mrl1))
- ANIA_10554 (AAA-ATPase Vps4-associated 1 family protein)
- ANIA_04876 (protein vps41)
- ANIA_00861 (autophagy-related protein 27)
- ANIA_05739 (uncharacterized protein)

Genes annotated directly: involved in, IEA (7):
ANIA_01293, ANIA_01334, ANIA_02521, ANIA_05668, ANIA_07106, ANIA_10129, vps10

Further genes annotated to more specific terms (43):
- vps27 (ESCRT-0 subunit protein VPS27)
- ANIA_07741 (AP-2 complex subunit mu)
- ANIA_03842 (Rab family GTPase rabB)
- ANIA_00244 (CORVET complex membrane-binding subunit VPS8)
- ANIA_01365 (ESCRT-III subunit protein vps20)
- ANIA_10213 (beclin 1)
- snf7
- ANIA_04416 (SNAP receptor PEP12)
- ANIA_07037 (ESCRT-II subunit protein VPS36)
- ANIA_00777 (uncharacterized protein)
- ANIA_07682 (AP-1 complex subunit sigma)
- ANIA_03003 (putative endosome-associated ubiquitin isopeptidase (AmsH))
- ANIA_05519 (putative AP-3 adaptor complex subunit sigma)
- ANIA_04915 (Rab family GTPase rabA)
- ANIA_03061 (AAA family ATPase VPS4)
- ANIA_05632 (putative SNF7 family protein (Cta1))
- ANIA_06920 (ESCRT-III subunit protein VPS24)
- mon1
- ANIA_09396 (protein didB)
- ANIA_01973 (v-SNARE protein VTI1)
- hulA
- ANIA_06544 (UPF0220 family protein)
- ANIA_03643 (putative endosomal peripheral membrane protein (Mon2))
- ANIA_05972 (coatomer subunit beta')
- ANIA_06531 (protein vps45)
- ANIA_00255 (uncharacterized protein)
- ANIA_06546 (Vps55 family protein)
- ANIA_06898 (ESCRT-III subunit protein DID4)
- ANIA_08795 (AP-1 complex subunit mu)
- ANIA_10407 (ZZ type zinc finger domain protein)
- mvp1 (sorting nexin Mvp1)
- ANIA_07310 (putative vacuolar sorting protein SNF7 family protein)
- ANIA_00831 (SSH4 family protein)
- ANIA_02169 (syntaxin family protein)
- ANIA_05710 (VHS domain protein)
- ANIA_05641 (putative AP-3 adaptor complex subunit mu)
- AN5812
- bro1 (putative signal transduction protein BroA)
- ANIA_00165 (AP-3 complex subunit beta)
- ANIA_08291 (putative AP-3 complex subunit delta)
- hse1
- ANIA_00576 (ubiquitin-binding serine/threonine protein kinase VPS15)
- ANIA_05912 (Arf family GTPase ARL1)

Identifier: GO:0007034
Parent terms: is a intracellular transport
Child terms with annotated genes: protein targeting to vacuole (18); Golgi to vacuole transport (13); late endosome to vacuole transport (25)
